granulomatosis with polyangiitis
Caenorhabditis elegans, Alliance of Genome Resources disease annotations

An autoimmune disease that is characterized by necrotizing granulomatous inflammation of the upper and lower respiratory tract, glomerulonephritis, vasculitis, and the presence of antineutrophil cytoplasmatic autoantibodies (ANCAs) in patient sera, and is located in lung, located in kidney, located in skin resulting from an autoimmune attack by antineutrophil cytoplasmic antibodies against small and medium-size blood vessels.

Identifier: DOID:12132
Synonyms: necrotizing respiratory granulomatosis; Wegener's granulomatosis; Wegener's syndrome; Wegener granulomatosis; Wegener granulomatosis, formerly; WG
Parent terms: is a autoimmune disease of blood; is a interstitial lung disease; is a skin disease; is a kidney disease; is a Anti-Neutrophil Cytoplasmic Antibody-Associated Vasculitis
Evidence codes: IEA electronic annotation

Associated genes (7):
- scav-1 (SCAVenger receptor (CD36 family) related): marker via orthology, IEA based on CD36 (Hsa)
- scav-2 (SCAVenger receptor (CD36 family) related): marker via orthology, IEA based on CD36 (Hsa)
- scav-3 (Sensory neuron membrane protein 2): marker via orthology, IEA based on CD36 (Hsa)
- scav-4 (SCAVenger receptor (CD36 family) related): marker via orthology, IEA based on CD36 (Hsa)
- scav-5 (SCAVenger receptor (CD36 family) related): marker via orthology, IEA based on CD36 (Hsa)
- scav-6 (SCAVenger receptor (CD36 family) related): marker via orthology, IEA based on CD36 (Hsa)
- W01C8.5 (DM13 domain-containing protein): marker via orthology, IEA based on THBD (Hsa)
